Organism: Mus musculus
Source: miEAA, miRWalk GO mature

microRNAs (7):
- mmu-miR-124-3p
- mmu-miR-149-5p
- mmu-miR-17-5p
- mmu-miR-19b-3p
- mmu-miR-24-3p
- mmu-miR-301b-3p
- mmu-miR-324-3p

microRNA set: GO0004527 exonuclease activity
